SCN10A (Homo sapiens): relations recorded in curated interaction databases

SCN10A interacts with ACTB (HPRD) [PMID 12591166]; NEDD4 (IntAct/BioGRID) [PMID 35044719]; PTEN (BioGRID) [PMID 30631154]; RAD23A (BioGRID) [PMID 19292762]; SCLT1 (HPRD) [PMID 15797711].